MED7 (Saccharomyces cerevisiae): relations recorded in curated interaction databases

MED7 interacts with ADA2 (IntAct/BioGRID) [PMID 11805826, 16429126]; ADH1 (IntAct/BioGRID) [PMID 11805826, 16429126, 21036361]; ATG12 (IntAct) [PMID 14690591]; BUD31 (IntAct/BioGRID) [PMID 18719252]; CCR4 (BioGRID) [PMID 29158339]; CCT3 (IntAct) [PMID 19536198]; EAF1 (IntAct) [PMID 16429126]; ENO2 (IntAct/BioGRID) [PMID 11805826, 16429126]; GPT2 (IntAct) [PMID 16554755]; IMD3 (IntAct) [PMID 16429126]; MED1 (IntAct/BioGRID) [PMID 9420330, 11555651, 11805826, 15477388, 16429126, 16554755 and 3 more]; MED11 (IntAct/BioGRID) [PMID 11805826, 16429126, 16554755, 16962561, 21498544, 24882805]; MED4 (IntAct/BioGRID) [PMID 9420330, 9892641, 10688190, 11555651, 11805826, 14759368 and 7 more]; MED6 (IntAct/BioGRID) [PMID 9420330, 9710620, 11805826, 15710619, 16429126, 16554755 and 1 more]; MED8 (IntAct/BioGRID) [PMID 9420330, 11805826, 15356001, 16263706, 16429126, 16554755 and 3 more]; PGK1 (IntAct/BioGRID) [PMID 11805826, 16429126]; RPL18A (IntAct) [PMID 16429126]; RPL30 (IntAct/BioGRID) [PMID 16429126]; RPL35A (IntAct) [PMID 16429126]; RPS17B (IntAct) [PMID 16429126]; SGF29 (IntAct) [PMID 16429126]; SSA1 (IntAct) [PMID 16429126, 19536198]; SSA2 (IntAct) [PMID 19536198]; TAF10 (BioGRID) [PMID 12052880]; TAF6 (IntAct/BioGRID) [PMID 11805826, 16429126].
MED7 interacts with TIF1 (IntAct/BioGRID) [PMID 11805826, 16429126]; YAP1 (IntAct) [PMID 16429126].
MED7 is in a complex with MED1 (IntAct) [PMID 14681455, 24550107]; MED11 (IntAct) [PMID 14681455, 24550107]; MED4 (IntAct) [PMID 14681455, 24550107]; MED6 (IntAct) [PMID 14681455, 24550107]; MED8 (IntAct) [PMID 14681455, 24550107].